Proteins Involved in Acne Vulgaris
Homo sapiens, Enrichr library Elsevier Pathway Collection

Set type: genes taking part in a curated pathway
Resource: http://www.transgene.ru/disease-pathways/

Genes (50):
FGFR2, CD83, IL1A, FASLG, PSTPIP1, MAL, SHBG, IFNG, TLR4, SRD5A1, CRH, NOD1, MMP13, IL10, TIMP1, ADM, IGF1, TLR2, IL1RN, NGFR, AKT1, GH1, MC1R, CYP26A1, AR,
PTGS2, CD4, PPARD, CXCL8, MME, F2RL1, POMC, CSF3, FOXO1, DEFB4A, CYP1A1, TLR9, INS, PTH1R, SCD, IL18, NOS2, SLC5A8, CD80, TAC1, IL22, TNF, TNFRSF1B, MC5R, CAMP
